PID_MET_PATHWAY
Rattus norvegicus, MSigDB C2, Enrichment Map gene sets

Note: members projected from human orthologs

Genes (72):
Pdpk1, Pak1, Src, Apc, Rab5a, Inppl1, Pard6a, Cdh1, Ranbp10, Rap1a, Eif4e, Prkcz, Ptprj, Bcar1, Pik3r1, Jun, Ptk2, Mlst8, Shc1, Kpnb1, Eps15, Snai1, Pxn, Hras, Ptpn11,
Gab1, Egr1, Crkl, Grb2, Ctnnb1, Arf6, Ets1, Raf1, Ptpn2, Prkci, Ctnna1, Pak4, Cbl, Arhgef4, Crk, Hgf, Rac1, Rhoa, Mapk1, Gab2, Nck1, Hgs, Sh3gl2, Pak2, Rap1b,
Sos1, Eif4ebp1, Met, Map3k1, Mapk3, Sh3kbp1, Muc20, Mapk8, Ptpn1, Map2k4, Akt2, Akt1s1, Map2k2, Rptor, F2rl2, Map2k1, Nck2, Bad, Plcg1, Akt1, Rin2, Mtor
